Organism: Homo sapiens
Source: ChEA3 tissue library, endocrine glands
Content: genes co-expressed with the factor in samples of this tissue

Co-expressed genes (300):
UBBP5, PAX4, AC019129.1, HMBS, RP11-791G16.2, ABCC13, ICAM4, BPGM, FTLP15, SACK1E, CA8, CYP1A2, RP11-42O15.2, CIBAR1P1, GYPB, CT45A6, RP11-428F18.2, CCRL2, TSPO2, RP11-76H14.2, SEMG2, TRIM10, MEIKIN, MTCYBP22, RP11-47F1.1,
CD46P1, RAD17P1, RP11-363H12.1, SLC25A38P1, ARG1, COPS8P2, TRBV5-1, RP11-700F16.2, KLHL34, EPB42, AC136612.1, BTNL2, HNRNPA1P41, CLIC4P1, GS1-542M4.3, RHAG, CR1L, PDCL2, VN1R48P, HIGD1AP16, RPL12P30, IBA57, SPTA1, CTC-756D1.1, AC004019.10,
GPHA2, SDCBPP3, DMRTB1, SMIM45, NOL4, AC005086.1, SLC17A4, RP11-64D22.1, FTH1P20, ELOBP1, SMIM5, RP11-347H15.5, PHOSPHO1, RP11-147K6.1, CTD-2313D3.1, H3C4, PTGES3P3, GPR22, EFCAB8, RP11-364B6.2, SERPINI1, ABCG2, EEF1A1P27, RP11-350E12.5, BHMT,
ST6GALNAC1, FRG1FP, HBM, CRIP3, RPLP0P7, ESX1, GYPA, TCP11L2, TMCC2, IPO8P1, VWCE, LYL1, DYDC2, AC007040.11, RPL7P24, SLC22A4, LINC03040, NPM1P39, H1-12P, RP1-102E24.1, TMCO5B, CT47A12, IQCF1, CISD2, NFE2,
PIM1, CCDC174, RP11-1018J11.1, RP1-99E18.2, NLRP7, ELAVL3, RP11-270C12.3, CCNYL2, ZNF746, GRAP2, RP11-134E15.2, GIP, DPM2, AHSP, ZCWPW1, ERICH3, ACTG1P21, MLLT3, RSPH9, AL031664.1, ACHE, NDUFB4P11, CAGE1, SIRT7, NKPD1,
NPM1P25, ERMAP, RP11-402J6.3, CCDC13, AC074121.4, ACSL6, OR8B5P, HOXB5, ZNF23, USP15, ASAH2, PPIAP31, CNNM1, SOX6, GSKIP, HOXB13, AC074141.3, RNF19A, TNRC18P3, RP11-82H13.2, ACTBP1, FAM162B, CCDC66, NMUR1, RPL30P4,
CEACAM22P, TAT, RP11-218E15.1, GPR146, FAM182B, SLC8A2, DPCD, DMBT1L1, KLB, TUBBP6, OR4A14P, ZNF560, ZMYM6, FECH, ZNF732, ACTL11P, RP11-55K22.2, MOSPD1, USP6, SULT1C5P, CNGB1, SDE2, WDR46, HBQ1, MAP2K3,
GYPE, SLC4A1, RP3-507I15.1, DYNC1LI1, NPFF, TMIE, NPRL3, AC092155.1, VCF2, OSBP2, SMIM1, AL513412.1, RP11-548H18.2, ERICH1, GRIN2B, RP11-254A17.1, ARL4AP1, ARL4A, ZNF517, RPS3AP25, CEP250, FAM106A, H2AZP3, ANKRD9, GAB1,
MAU2, RPLP1P6, PYY, HERC2P9, MOB1B, ZNF80, ZNF581, TMEM200B, CASP10, TCEAL6, BMP2K, COL19A1, DCUN1D1, CTD-3092A11.1, RPL13AP25, MPP1, GPC2, TRAPPC6B, ACSBG1, MIGA1, INTS6L, TMEM131L, RP11-571F15.2, RP13-492C18.2, TPRXL,
PPIAL4G, F2RL2, GATA1, RP3-454G6.2, TSACC, RAB3IL1, RP3-468K18.7, LRRC19, RSRC2, CDH8, RP11-468E2.4, SLC6A9, IL12RB1, SEPSECS, TTBK1, ELOA2, CHURC1, CNTD1, ANKRD55, CCNDBP1, NLRP8, CHURC1-FNTB, SORBS1, USP32P1, GABARAPL2,
ARL11, NKD2, CD300E, MORN4, SERPINB5, USP32P2, CYP4X1, PRORY, CTB-134H23.3, ATP6V1B1, RP11-466F5.6, ZNF487, E2F3P2, DNAAF6, RPS6KA6, UPK1B, CYP4F62P, RPL5P34, CLDN15, STK33P1, ANKRD7, CTC-340A15.1, LST1, FRMD1, SLC25A37,
GID8, RPL31P11, DCK, ZNRD2, TRIM23, PLA2G7, CALB1, MED21, PKIB, TBCC, DCAF12, ARIH2OS, CDX1, YPEL3, MFSD2B, KSR2, BLVRB, OAT, KRIT1, TERF2IP, SPATA31A7, SVBP, ZNF534, SLC7A3, PPP2R2C

Transcription factor: AIRE (autoimmune regulator)
